Organism: Homo sapiens
Source: Rat Genome Database disease ontology annotations
Evidence codes: IAGP association of genotype and phenotype

Genes annotated directly (1):
- SLC13A5 (solute carrier family 13 member 5): IAGP from ClinVar; IAGP from OMIM; IAGP from ClinVar PMID:16199547; 6 more

Disease: developmental and epileptic encephalopathy 25
A developmental and epileptic encephalopathy characterized by onset in early infancy of refractory seizures, global developmental delay with intellectual disability, persistent neurologic symptoms, and dental anomalies that has material basis in homozygous or compound heterozygous mutation in the SLC13A5 gene on chromosome 17p13.
Identifier: DOID:0080453
Synonyms: DEE25; developmental and epileptic encephalopathy 25 with amelogenesis imperfecta; early infantile epileptic encephalopathy 25; early infantile epileptic encephalopathy 25 with amelogenesis imperfecta; EIEE25; SLC13A5 citrate transporter disorder
Parent terms: is a early infantile epileptic encephalopathy; is a autosomal recessive disease; is a developmental and epileptic encephalopathy
